Organism: Homo sapiens
Source: Human Phenotype Ontology gene annotations

Genes with this phenotype in their diseases (1):
- FAH (fumarylacetoacetate hydrolase): tyrosinemia type I (OMIM:276700)

Phenotype: Elevated urinary 4-tyramine level
The amount of 4-tyramine in the urine, normalized for urine concentration, is above the upper limit of normal.
Identifier: HP:6000775
Parent terms: is a Abnormal urinary nitrogen compound level
